# WRKY18 (WRKY DNA-binding protein 18) (part 1 of 2)

Organism: Arabidopsis thaliana
Source: UniBind robust binding sites
Method: ChIP-seq peaks with a well-placed motif match, within 1000 bases of a transcription start site

Genes with a site, most supported first (5247):
AT1G01100, IQD18, CYP78A8, AT1G01260, AT1G01440, AT1G01448, AT1G01540, AT1G02210, NIMIN1, AT1G03610, ERS2, AT1G04500, TPR4, AT1G04540, AT1G04555, AT1G05950, AT1G05960, AT1G06840, AT1G07160, AT1G07170, HAI2, AT1G04597, APK1A, AT1G07580, AT1G07700,
AT1G09230, AT1G04697, AT1G09390, HEMA2, AT1G10410, ACLA-1, TIF3H1, AT1G10850, AT1G11040, AT1G11050, AT1G11330, AT1G11370, APA1, AT1G12500, AT1G12570, PEPKR1, AT1G13000, AT1G13010, ACA.l, AT1G13470, AT1G05023, PGL1, TTA1, ABCG40, GOS11,
AT1G15885, AT1G15890, CCR1, AT1G16100, WAKL6, WAKL2, WAKL4, AT1G05237, AT1G16510, RABA1b, AT1G16930, AT1G17147, LOX3, AT1G17640, AT1G05323, PEPR2, RABA6b, NUDT4, HIK, AT1G18390, IBS1, ARR7, AT1G19240, AT1G19310, BES1,
CNGC8, AT1G20310, AT1G05653, AT1G21326, AT1G21590, UGT85A1, AT1G22810, AT1G22830, AT1G23710, AT1G24530, AT1G25460, SOG1, PERK10, SOFL1, AT1G26773, AtHB23, ACA1, AT1G06147, ERF11, AT1G28375, AT1G28580, AT1G29357, CAD1, NUDX25, AT1G06323,
AT1G30755, AT1G30757, AT1G31220, IWS1, AT1G06573, NAC011, LOL1, AT1G33415, AT1G33420, AT1G33590, AT1G35340, AT1G36622, BZIP60, SEU, AT1G43910, MIR5024, AAP5, ILL6, AT1G47130, DHNAT1, PUB26, SCL3, AT1G07737, AT1G07743, AT1G51400,
AT1G51402, Y14, AT1G07763, AT1G51790, AT1G51805, AT1G51820, AT1G51823, AT1G51840, AT1G51850, AT1G52200, AT1G52780, AT1G53100, AT1G53110, GLY3, WAG1, GLIP5, AT1G54440, AT1G55450, AT1G55460, AT1G56140, AT1G08127, AT1G56540, PUP18, RLP9, AT1G58225,
AT1G59865, PEN3, AT1G61150, AT1G61460, AT1G61470, MLO6, AT1G63750, AT1G63880, DAL1, AT1G64050, AT1G65486, AT1G65500, AT1G65690, ZFP4, MMD1, ABO3, AT1G08887, AT1G67520, AT1G67850, AT1G68330, AT1G68410, AT1G68420, AT1G68680, IDA, AT1G09043,
AT1G69150, RPK1, ELF5A-3, AT1G69520, AT1G69550, AT1G69900, AT1G70130, AT1G70200, AT1G70420, CRK2, AT1G70900, HB18, AT1G71015, MYBL2, CK1, AT1G09297, AT1G72060, AT1G72125, PSY1R, AT1G09337, PEPR1, NUDT21, MPK15, BBX16, AT1G74010,
AT1G74770, AT1G74780, UBC16, AT1G76065, AT1G76070, ERD14, AT1G09623, AT1G76970, SULTR1;2, AT1G78190, AT1G78200, TBL42, AT1G78830, AT1G09833, AT1G78860, AT1G09903, RFO1, PAP1, AT2G01560, GAD4, AT2G02060, TOM3, AT2G03280, AT2G03290, AT2G03505,
AT2G04495, AT2G14870, AT2G14878, AT2G06625, PAP10, NAC036, LYM2, RHA3A, HB24, MEE16, FRK1, RIN13, AT2G20780, AT2G20784, AT2G20830, AT2G20835, pEARLI4, GRP2B, AT2G22420, AT2G07900, AT2G07990, AT2G07995, WRKY17, AT2G25200, AT2G25520,
PAPS2, AT2G25870, CYP711A1, AT2G26190, AT2G26240, PLA2A, LCR9, AAO3, AT2G27500, AT2G28140, LOG1, AT2G28755, PUB12, PLL4, AT2G29340, CTF2B, UGT71D1, AT2G30984, AT2G30985, CLE6, AT2G31090, AT2G31730, AT2G31800, AT2G31810, PARG2,
FRS2, AT2G08535, RLP22, PHT1;5, AT2G33170, AT2G33350, LYK5, AT2G33847, AT2G34355, AT2G34510, AT2G34750, FAH1, MEE25, EDA3, AT2G35555, AT2G36325, AT2G08790, AT2G36410, AT2G36690, AT2G36770, RAX2, AT2G36950, AT2G08870, ZAT11, AtIPCS2,
AT2G38550, MLO12, AT2G39390, AT2G39400, AT2G09050, ABCB6, BIK1, ATH9, AT2G40113, AT2G40820, AT2G41440, AT2G41450, AT2G41790, AT2G42365, AT2G09410, AT2G43140, AT2G43890, AT2G44370, AT2G09530, AT2G44600, AT2G46170, AGP16, JAR1, CNGC3, CNGC11,
PSI-P, AT2G09780, ABCB4, AT2G47010, SPL1, AT2G47120, DUF6, AT2G47550, AT3G01760, WRKY45, AT3G02010, SAMDC, PFA-DSP3, AT3G01165, AT3G02840, AT3G02910, AT3G01395, GLR1.1, AT3G04210, SEC, AT3G04250, AT3G04300, PR4, AT3G05550, AT3G01765,
AT3G06130, AGL91, AT3G06880, AT3G06890, LCR43, AT3G07190, AT3G07195, AT3G07200, AT3G08870, AT3G08880, AT3G09020, PIP5K9, AT3G10915, MSD1, RLP35, AT3G11320, SYP121, AT3G11825, AT3G11850, AT3G11860, AT3G02605, BRG3, AT3G02635, AT3G13000, AT3G13030,
NiaP, AT3G13228, AT3G13672, AT3G02745, AT3G02775, AT3G13950, CAX9, AT3G14200, GLIP4, AT3G14280, AT3G02945, AT3G14467, AT3G14470, AT3G15358, AT3G03125, AT3G15518, CES101, UGT88A1, AT3G16525, AT3G17120, TAS3, CNBT1, AT3G17850, AT3G03615, BGLU44,
AT3G03705, PUB29, AT3G19000, AT3G19010, PUB25, AT3G03825, ZF2, BUB3.1, RTL2, AT3G20430, AT3G20640, NEK5, BBX32, AT3G21305, LBO1, CERK1, AT3G21650, AT3G22160, AT3G22260, ESE1, AT3G24460, AT3G24518, AT3G25597, AT3G25600, AT3G26010,
AT3G26020, RGS1, CYP71B23, CYP71B24, ARO4, AT3G26670, SNM1, AT3G26910, MUB4, ARP2, TCP20, AT3G27150, AT3G28040, GATL10, AT3G28695, AT3G28700, AT3G28940, AT3G29000, AT3G30165, CAF1a, AT3G44261, AT3G06785, PSK3, NAXT1, ADF2,
HRS1, AT3G46110, AT3G46280, AT3G07435, AT3G46540, AT3G46600, AT3G07505, MIR5651, RDUF1, AT3G07635, AT3G47090, AT3G47100, AT3G07655, AT3G07665, AT3G47800, ALDH2B4, CXE12, AT3G49610, PSK4, AT3G49790, AT3G49970, AT3G50210, HR3, IDD2, AT3G51210,
AT3G08200, AT3G51400, FER, CAM9, AT3G08230, AT3G52105, AT3G52330, SPP2, PUB22, AT3G52480, AT3G52520, AT3G52700, KIPK, AT3G53270, AT3G53810, AT3G54290, AT3G08425, AT3G54790, EXO70H1, AT3G55410, AT3G55735, PROT2, SZF1, AT3G56060, AT3G08765,
VLN3, AGP23, AT3G57700, U2.3, AT3G57800, AT3G57880, SPP1, AT3G59110, AT3G59340, AT3G59350, MIR827, HAT3, AT3G09475, HDG1, MYB17, AT3G61280, CYSC1, SYP73, AT3G62000, AT3G09755, AT3G62200, AT3G62650, EDL3, AT3G63070, AT3G63450,
CRCK2, AT4G00905, CRK41, AT4G01735, AT4G01740, RGXT2, AT4G01870, NFU1, AT4G03460, PMP22, AT4G04480, CPK27, CPK21, PDF2, AT4G05018, AT4G05545, MEKK3, AT4G08850, EXO, FBW2, AT4G10970, AT4G11000, AT4G11680, AT4G11690, ARCK1,
AT4G11900, CLE44, XBAT34, AT4G14370, AT4G14450, ATBET12, APS3, AT4G14819, ABCG42, MO1, AT4G16260, RABB1a, ERF6, AT4G18203, AT4G18205, PUP10, AT4G18540, BIN2, RABA1d, BEH3, AT4G06855, AT4G18900, AAT1, AT4G21213, RK3,
B120, AT4G21745, SRF8, TPPG, CYP706A1, AT4G22980, AT4G23015, EMB1290, Tic32-IVa, AT4G23460, AT4G23470, AT4G23885, AT4G07240, AT4G07245, AT4G24290, AFB4, CIPK8, HVA22D, FSD1, GPP1, AT4G25890, AT4G25900, MEK1, AT4G26130, AT4G27250,
FEY, BGLU10, SLAH2, AT4G27980, AAC3, A7, HAE, CKX4, AT4G29780, LCR59, ATR2, ATG18B, AT4G30600, AT4G31000, CYP83B1, AT4G31830, ENODL15, AT4G32000, EDA39, AT4G33060, AT4G33905, AT4G34450, AT4G34480, AT4G09045, AT4G09055,
AT4G34800, AT4G09115, AT4G35240, MRPL11, CST, AT4G36140, AT4G36150, AT4G36500, PMT6, BEH2, AT4G36945, AT4G09485, AT4G37280, AT4G37290, CYP81D8, AT4G37550, AT4G09515, ACA2, AT4G38552, AT4G38560, MYB4, AT4G38840, SAUR15, AT4G39170, AT4G39195,
GGT1, AT4G09915, MIPS1, AT4G39820, AT4G39830, AT5G01225, AT5G01380, LECRKA4.1, AT5G01732, SAUR21, AT5G01950, AT5G01960, SIS, AT5G02025, NAK, AT5G02670, AT5G02680, AT5G03140, JKD, AT5G00910, AT5G03320, AT5G03370, AT5G04020, ZAT6, CPK1,
AT5G05085, GUS2, AT5G08650, AT5G08660, MGT7, AT5G10820, AT5G10830, AT5G11140, AT5G01885, AT5G02015, PBS3, AGL15, AT5G14210, AT5G02215, MYB40, GASA4, AT5G15690, PFA-DSP5, AT5G18210, AT5G02955, TBL11, AT5G19290, AT5G19300, CLT1, AT5G19390,
HBP5, SPX1, SPS1F, SUS1, AT5G03295, AT5G21090, AT5G21105, AT5G22270, AT5G22450, emb1211, AT5G03535, AT5G22850, AT5G23510, AT5G03785, LSU2, AT5G25050, AT5G25920, AT5G25930, CBP60G, WVD2, AT5G28830, AT5G35200, AT5G36925, AT5G37485, AT5G37490,
AT5G37540, AT5G38210, AT5G38510, AT5G38520, AT5G38990, AT5G39010, AT5G39020, AT5G39240, AT5G39770, RWP1, AT5G41401, AT5G41670, AT5G41675, AT5G41680, AT5G06205, CIP1, AT5G41890, MIR166e, AT5G41908, CML37, AT5G06505, AT5G06515, AT5G43440, AT5G43450, AT5G43455,
AT5G43460, AT5G06535, BHLH92, AT5G44290, AT5G44380, AT5G06595, AT5G06615, AT5G44590, AT5G44910, AT5G45490, AT5G45660, AT5G46140, AT5G46260, AT5G46295, AT5G46325, AT5G46510, NAC096, AT5G46780, AT5G07025, AT5G47730, PAT1, BIR1, AT5G48540, AT5G48800, GATA16,
AT5G51190, AT5G51560, AT5G07825, VPS26A, AT5G08065, Fh5, AT5G54720, AT5G54860, AT5G55055, AT5G55060, AT5G08275, AT5G08285, AT5G55460, AT5G55860, ATCRT1, AT5G56520, AT5G08595, AT5G56555, AT5G56560, HAG2, AT5G56745, AT5G56880, AT5G08675, AT5G56960, AT5G57035,
ACA8, EXO70B1, AT5G58530, TRM31, AT5G58640, PSY1, AT5G58660, CRCK1, AT5G59055, AT5G59060, AT5G59070, AT5G08915, AT5G59450, MIR172e, RTFL5, RDUF2, AT5G59990, MIR391, SIZ1, ABCF1, RLK1, AT5G61330, ACHT5, AT5G61520, AT5G61530,
AT5G61560, BON1, AT5G62510, SRO5, AT5G62560, emb2746, AT5G09165, AT5G63490, AT5G63500, GAMMA CAL1, UVR8, OPT4, AT5G64420, CMPG2, GRF8, AT5G65440, CPK28, AT5G66310, AT5G66480, AT5G66490, AT5G66600, DAR3, AT5G66720, AT5G09695, AT5G67290,
AT5G67455, AT5G67630, NGA3, CNGC10, AT1G01350, ACS2, MPK11, AT1G01570, CYP86A4, PIP1C, AT1G01670, PUB54, PRD3, AT1G01830, AT1G02030, AT1G02260, AT1G02350, ARFD1A, AT1G02670, LPA1, AT1G03230, AT1G03370, AT1G03400, AT1G03457, AT1G03730,
AT1G03820, PCS2, SUVR1, AT1G04330, AT1G04645, AT1G04680, KAB1, AT1G05140, emb2394, GLR3.4, AT1G05370, UGT75B1, AT1G05575, 5PTASE13, AT1G04407, STO, AT1G06045, AT1G06137, MEF3, AT1G04453, AT1G06480, CalS7, AT1G04493, AT1G06700, AT1G07128,
AT1G07175, NPC1, UGT71C5, AT1G07280, AT1G07520, AT1G04603, AT1G07590, MT1A, AT1G07885, APX1, LBD1, AT1G07940, ACA7, CRT3, HDA08, ALB1, ACHT4, AT1G08900, ERD6, AT1G08940, AT1G10090, AT1G10140, AT1G10340, AT1G10740, LOV1,
AT1G11210, CRR22, AT1G11300, AT1G11303, AT1G11320, AT1G11785, ADT1, AT1G11925, AT1G11960, AT1G11970, AT1G12070, RFL1, AT1G12380, AT1G04963, AT1G12600, RBL6, AT1G12760, AT1G12990, CYP71B7, AT1G13310, AT1G13490, AT1G13510, AT1G13520, AT1G13550, LAG13,
PSK1, WRKY4, AT1G14010, AT1G14020, AT1G14260, PER4, AT1G14600, AT1G14640, AT1G14780, AT1G14820, AT1G15490, CYCA2;3, AT1G15610, AT1G15670, AT1G15757, AT1G15900, FDM1, WAKL5, MC8, AT1G16430, AT1G05233, AT1G05247, AT1G16635, AT1G16640, AT1G17230,
HAB2, AT1G17850, AT1G17860, AT1G18382, AT1G18740, CDPK1, AT1G19020, AT1G19025, AT1G19210, AT1G05493, AT1G05497, RRA3, PDF1.4, AT1G20823, XCP2, SPL14, AT1G21080, IGMT1, IGMT3, MIR5999, AT1G05633, IGMT4, WAK2, AT1G05657, AT1G21380,
AT1G05663, AT1G05667, U6atac2, emb2170, AT1G21400, SCL1, AT1G21550, AT1G21560, sks8, TGA3, AT1G22100, AT1G05727, AT1G22180, A/N-InvD, AT1G05767, CSN5A, AT1G23390, CSLA03, AT1G23560, AT1G23840, AT1G24159, IAR4, AT1G05903, AT1G24430, AT1G24600,
ASB1, CLE43, AT1G25550, AT1G25570, AT1G05983, ICME-LIKE1, AT1G26130, AT1G26270, AT1G26380, AT1G26420, AT1G26430, EXPA10, AT1G26920, AT1G26930, AT1G26970, AT1G27008, AT1G27020, AT1G27170, AT1G27290, AT1G27330, AT1G27350, SPL10, GUT2, APT1, TAF4B,
DPL1, AT1G28260, AT1G28265, AT1G28280, AT1G28390, AT1G29060, WAVE2, AT1G29240, AT1G29600, AT1G29670, AT1G29740, RKF1, AT1G30050, AT1G06307, AT1G30260, DLAH, HERK2, AT1G30600, EMB2279, AT1G30690, AT1G30700, AT1G30720, AT1G30730, AT1G30780, ROPGEF14,
PUT1, XLG3, AT1G06533, RCD1, AT1G32530, MYC2, SBT3.5, NAC014, AT1G33110, ADR1, AT1G06677, AT1G33612, AT1G33760, MES14, AGP5, AT1G35435, AT1G35537, CINV1, AT1G36640, TRX5, RD21A, SERPIN1, ENODL6, AT1G48950, AT1G48953,
AT1G48960, AT1G48970, AT1G48980, AT1G49050, RTV1, AT1G50740, AT1G51340, AT1G07733, RHS6, AT1G51890, IAA18, AT1G52245, PDIL1-5, AT1G52565, AT1G07843, AT1G52900, AT1G53050, SPA4, AT1G53233, AT1G07923, AT1G07927, AT1G53635, PME1, PAE1, AT1G54460,
AT1G08017, AT1G08027, AT1G55240, MIR5635b, DEK1, AT1G55365, NDF5, AT1G55917, SERAT2;1, HAC4, AT1G08087, NAC1, Cand1, AT1G57850, AT1G58110, AAP1, AT1G58420, AT1G59710, AT1G59910, AT1G08277, AT1G60783, AGD2, AT1G60900, AT1G60970, AT1G61105,
EDA16, SC3, AT1G61360, AT1G61370, SD1-29, AT1G61430, AT1G61440, AT1G61450, AT1G61620, AT1G08507, AT1G62310, AT1G62370, AT1G62520, AT1G62790, AT1G08563, UGE3, AT1G63240, BSK7, AT1G63820, AT1G63830, AT1G63860, AT1G64710, CYP89A5, PP2-A5, AT1G08757,
AT1G65481, AT1G65483, AT1G08763, AT1G65710, AT1G65720, RK1, AT1G08777, RK2, AT1G65845, AT1G65850, GAD2, AT1G08797, CMPG1, AT1G66190, GSR2, AT1G66250, AT1G66360, AT1G66465, WRKY67, SAG24, AT1G66760, AT1G66780, AT1G08857, AT1G08863, AT1G66910,
AT1G66920, SVL2, AT1G67000, AT1G67050, ABA4, AT1G08923, AT1G67310, AT1G67460, AT1G67470, AT1G67480, LOX6, SUFE2, AT1G67820, AT1G67910, AT1G67920, ATTPS6, AT1G68470, CRF10, AT1G68630, AT1G09007, PERK9, AT1G68920, AT1G69160, WRKY57, AT1G69570,
AT1G69790, AT1G69840, AT1G70080, AT1G70100, AT1G70250, KUP6, AT1G09177, CRK3, AT1G70550, AT1G70590, AT1G70740, AT1G70810, AT1G09217, AT1G71020, LPR2, AT1G71110, RLP12, AT1G71691, AT1G71910, AT1G09293, AT1G72220, AT1G09313, CLE1, HDG11, AT1G73400,
AT1G73760, AT1G73770, AT1G73810, AT1G09417, CLE13, RLP13, AT1G74330, AT1G74360, AT1G74790, AT1G74870, AT1G74940, FAB1, BLH3, AT1G09557, CKX5, AT1G75550, AT1G75810, CPK29, AT1G76120, AMY2, AT1G76380, PUB43, AT1G76440, AT1G76450, AT1G76580,
AT1G76600, CML38, AT1G76660, AT1G76670, OPR1, AT1G09637, AT1G76700, VPS45, AT1G77290, AAP3, AT1G09717, AT1G77815, AT1G78010, AT1G78060, AT1G78480, CYP708A3, LZF1, AT1G78820, AT1G09843, RECA1, GA2, AT1G79570, NUDT3, NADP-ME4, DTA4,
GL2, AT1G80380, AT1G80450, NHO1, AT1G80530, AT2G03985, HB17, MPK17, STL2P, MLP328, ATMAP65-6, SGR5, AT2G02170, PP2-B1, PP2-B8, PP2-B10, AT2G02370, GSTZ1, APK2B, AT2G03010, AT2G03020, AT2G03250, AT2G03580, AT2G04690, ZAP1,
GRP3S, AT2G07180, CRCK3, SERK4, SERK5, AT2G06185, VSR3, APK, AT2G15780, AT2G06475, AT2G06485, AT2G16530, AT2G16535, AT2G06745, AT2G06755, AT2G17043, Kin3, AT2G07005, AT2G17723, AT2G17760, AT2G07045, bZIP2, AT2G18680, AT2G18685, AT2G18690,
HA1, AT2G19120, AT2G19130, AT2G19160, AT2G19460, MUR3, EPF1, AT2G20940, AT2G20950, AT2G07445, AT2G22122, SR1, AGP2, AT2G22730, AT2G22880, GH3.3, AT2G23200, AT2G23270, MIR5016, WRKY15, AT2G23321, AT2G23520, AT2G23690, LYK4, AT2G23820,
CNGC6, AT2G23985, AT2G24130, CYP71B6, AT2G24600, AT2G24693, TAT3, CIPK16, AT2G25125, AT2G25215, CCP3, AT2G25250, RLP20, RLP21, AT2G25482, DBP1, AT2G25625, AT2G25735, AT2G25737, AT2G25780, PIP5K3, AT2G26520, AR781, AT2G26970, COPT6,
AT2G27310, AT2G27320, AT2G08195, AT2G27389, AT2G27390, AT2G27520, AT2G27660, AT2G08250, GATA13, AT2G28400, AT2G28540, AT2G28570, UXS6, AT2G28770, AT2G28870, AT2G28940, RBL1, AT2G29065, GLR2.9, AT2G29250, AT2G29260, TOPP1, AT2G29995, AT2G08395, AT2G08400,
AT2G30530, AT2G30600, AT2G30760, AT2G30766, AT2G31410, AT2G31420, AT2G08440, GPX2, TEJ, SOBIR1, AT2G32030, AT2G32110, AT2G32450, CSLB04, GT13, RLP24, IAA13, GLTP1, AT2G08620, AT2G08625, AT2G33780, AT2G08640, CIPK13, AT2G34730, AT2G08690,
ATL9, PLL1, AT2G35390, AT2G35410, AT2G35640, CSLA07, AT2G35730, AT2G35850, AT2G08775, AT2G35880, AT2G35900, BLH1, NHL12, ABI5, AT2G36330, TRM27, AT2G36440, AT2G36470, AT2G36580, AT2G08805, ProT3, AT2G36600, RPL24A, AT2G37140, AT2G37440,
AT2G37540, AT2G37700, AT2G37820, AT2G08940, CAX1, APD1, PYL4, AT2G08960, DREB19, AT2G38350, WRKY33, AT2G08975, AT2G38646, AT2G38870, NF-YB1, AT2G39210, ABCG1, AT2G09040, AT2G39360, EXO70H2, AT2G39415, AT2G39420, TRM18, MTP11, RPL23AA,
AT2G39518, AT2G39520, AT2G09070, AT2G09075, MIR393a, AT2G40110, CZF1, GEA6, DREB2C, AT2G41342, AUG1, AT2G09255, ACA4, AT2G41640, AT2G09295, NTRC, AT2G41730, AT2G41835, ZFP8, AT2G42340, AT2G42350, TTL3, PPC2, TI1, TI2,
AT2G43590, AT2G43610, AT2G43620, AT2G43630, AT2G44010, AT2G44220, BGLU28, AT2G09540, AT2G44820, ERF13, AT2G45040, AT2G45060, AT2G45120, ATG8E, AT2G45220, CRR4, ZPR1, AT2G45590, AT2G45685, BAP2, AT2G46200, SLD2, AT2G09715, AT2G46380, AT2G46495,
CB5-C, AT2G46735, AT2G46780, ZAT, AT2G09765, PIL1, AT2G09825, MYB2, WRKY23, AT2G09925, UXS4, GSTF8, AT2G48000, RKF3, AT3G01060, ENODL16, AT3G01230, AT3G01327, AT3G01328, AT3G01035, AT3G01475, LSF1, AT3G01513, RGLG1, AT3G01055,
AT3G01820, AT3G01830, SP1L3, AT3G02880, THO7, AT3G03040, AT3G03852, AT3G01445, AT3G04220, AT3G04360, PDLP4, AT3G04480, AT3G04485, WRKY39, ANX1, AT3G04700, TPR10, RALFL21, SWP, AT3G01595, AT3G05050, AT3G05165, ATL6, ERCC1, AT3G05230,
AT3G01625, AT3G05350, RLP30, RLP31, AT3G05390, AT3G05400, AT3G05440, RALFL22, AT3G05500, AT3G05540, AT3G05545, AT3G05685, RCI2B, AT3G06210, AT3G01855, SFR2, AT3G06750, AT3G07010, RPM1, AT3G07255, AT3G07260, AT3G01965, AT3G07350, AIR12, GLR1.4,
AT3G07522, AT3G07580, AT3G07590, AT3G07600, IBM1, MT2A, AT3G09510, EXO70H4, EXO70H3, PAH1, AT3G09570, AT3G09830, AT3G10020, SCPL49, AT3G10415, SPD1, GalAK, RHS12, AT3G10720, AT3G10815, AT3G10820, AT3G10930, AZG1, SAG20, LBD21,
UGT76B1, NHL2, TBL1, Nek7, AT3G12620, SAP5, NANA, AT3G02585, AT3G12730, ALIS1, AT3G12835, AT3G13061, AT3G13062, AT3G13120, AT3G13130, AT3G13310, AT3G13435, AT3G13437, AT3G13440, OVA5, AT3G13500, AT3G13560, AT3G13800, CYP72A8, CYP72A14,
CYP72A15, AT3G14870, AT3G14880, TCP4, AT3G15115, AT3G15200, PPI2, UBC25, SDE5, AT3G15480, AT3G15534, AT3G15630, AT3G15635, AT3G15640, AT3G15760, SULTR3;4, AT3G16565, AT3G16660, AT3G16780, COBL8, AT3G03495, AT3G18250, ASPG1, AT3G18580, ENODL5,
AT3G03745, MKS1, AT3G18915, AT3G18950, AT3G03875, AT3G19690, AT3G03905, NTMC2T5.2, PRP40C, STP4, AT3G19970, PUM5, 4CL5, DOF2, DMP1, IQD5, AOX1A, WNK2, AT3G22600, AT3G22620, AT3G22810, AT3G22845, RLP36, RLP38, AT3G23122,
AT3G23123, LCR39, AT3G23170, TDR1, LSH4, EDA6, AT3G04475, AT3G23690, GR1, AT3G04645, AT3G24506, AT3G24508, TMKL1, CLE41, ICK3, AT3G24840, AT3G25030, AT3G04895, AT3G25400, CHUP1, AT3G25715, AT3G25716, AOC3, NIMIN-2, AT3G26000,
PIRL2, AFB2, AT3G27355, AT3G27390, AT3G27416, AT3G27420, AT3G27520, ATN1, AT3G28193, AT3G28580, PRE5, AT3G29240, SDR4, AT3G06295, AL3, AT3G44100, AT3G06775, CEF, AT3G44950, AT3G45093, LAS1, AT3G45440, AT3G45660, AT3G45730, AT3G45740,
AT3G46690, AT3G47000, AT3G47250, AT3G47380, TCP14, ABCA7, AT3G47830, GTR1, EDS1, AT3G07865, RR5, CYP71A22, AT3G48440, AT3G07985, CYP94B3, NPC6, AT3G48745, AT3G48760, AT3G08005, SPT1, MAPR3, AT3G49200, CYCD3;3, AT3G50140, KICP-02,
CEJ1, AT3G50270, GATL2, AT3G50790, AT3G50800, AT3G50810, COR413-PM2, AT3G50880, BCS1, AT3G08170, ZAR1, AT3G51360, AT3G51450, ATG2, EM1, AT3G51940, AT3G51950, AT3G52060, AT3G52070, AT3G52360, AT3G08280, AT3G52742, AT3G52748, RTFL1, CYP71B30P,
CHX20, GCP4, AT3G53770, AT3G54000, PTR1, AT3G54200, EP3, AT3G54460, AT3G08405, AT3G54500, AT3G54510, SETH3, AT3G08420, BME3, PUB14, PDIL1-3, AT3G55430, TPI, AT3G55470, AGF2, AT3G55700, AT3G08585, MYB109, EPC1, AT3G55840,
CSLA14, AT3G56200, AT3G56370, AT3G56410, CAM3, AT3G08745, AT3G08755, AT3G57020, AT3G08835, AT3G57070, BG1, AT3G57280, AT3G57380, AT3G08905, AT3G57400, AT3G57450, AT3G57460, AT3G57640, U2.2, AT3G57730, AT3G57740, TTL4, AT3G09185, PIL6, AT3G59080,
AT3G59660, AT3G59670, IQD13, AT3G59695, HLECRK, AT3G09315, SPL12, BGLU27, AT3G60150, ATL4, AT3G60415, AT3G60520, CYCP3;2, AT3G60580, AT3G60966, AT3G61010, AT3G61198, TRM14, AT3G61545, AT3G61550, AT3G61560, RRP41, CRF6, AT3G61670, AT3G61840,
FKD1, EDA34, AT4G00200, AT4G00305, CYP86A2, AT4G00700, ECA2, MPK4, AT4G01610, WRKY47, AT4G01860, AT4G01865, GPAT3, AT4G04115, SAG21, MIR2936, AT4G02410, AT4G02540, IDD12, AT4G04235, AT4G03020, AT4G03113, SYP123, AT4G04505, SRF3,
AT4G04625, AT4G03480, AT4G03495, AT4G03505, CRK36, CRK40, CPK23, AT4G04965, AT4G04925, AT4G04972, FUR1, RAP2.9, AT4G08250, AT4G08555, AT4G09130, CPK4, AT4G10613, AT4G10720, AT4G05810, AT4G10730, WRKY41, AT4G11521, CRK34, AT4G11670, CYP706A4,
AT4G12980, AT4G13550, MIR857, PRR2, AT4G13820, J20, AT4G06160, RLP50, AT4G06205, AT4G14740, OASA1, FdC1, AT4G14930, AT4G14990, AT4G06295, BBX30, ATB' GAMMA, RTL1, IAGLU, CLA1, RR2, AT4G16146, INT4, AT4G16490, PSD1,
AT4G16710, ACX1, RPP4, AT4G16880, CT-BMY, AT4G17098, AT4G17150, AT4G17243, AT4G17250, AT4G17612, CBL1, KAN3, AT4G17700, AGD8, AT4G17960, PUP7, AT4G18422, AT4G18520, AT4G18530, AT4G18630, RLP51, AT4G19220, AT4G19390, MIR168a, AT4G19460,
AT4G19645, AT4G19650, AK-HSDH II, AT4G19720, AT4G19860, AT4G06935, AT4G19970, AT4G20250, PCAP1, AT4G20770, CML42, AT4G20930, AT4G20935, MSRB8, MSRB2, AT4G21865, AT4G21890, AT4G21903, AT4G21910, APR3, AT4G22030, AT4G22635, AT4G22640, MYB85, AT4G22860,
AT4G07110, CRK10, CRK11, CRK18, CRK19, CRK24, AT4G23330, TET5, AT4G23490, AT4G23610, LACS4, AT4G23860, CSLG2, TRE1, AT4G24130, AT4G24160, AT4G07250, WRKY7, AT4G24300, AT4G24310, AT4G24630, RBP31, AT4G07285, AT4G24920, AT4G24970,
AT4G07335, AT4G25030, MC2, SRS2, AT4G07345, AT4G25160, QWRF7, HSP23.6-MITO, SHB1, SAP10, AT4G25390, AT4G07395, DREB1A, AT4G25690, RPS2, AT4G26120, BGAL12, PFK3, AT4G26380, AT4G07645, CSN6B, AT4G27280, AT4G27300, AT4G07865, AT4G27510,
OPT6, AT4G28150, AT4G28160, AT4G28400, AT4G28420, AT4G28430, AT4G28450, AT4G28460, AT4G28703, XIH, ROP9, AT4G29050, emb2726, AT4G29090, AT4G08205, AT4G29700, MKK2, LCR63, AT4G30240, AT4G30490, AT4G30640, AT4G30910, AT4G08415, AT4G31020, AT4G31030,
WRKY11, AT4G31875, RR10, CYP82C3, AT4G31960, SD2-5, AT4G32630, ZIP9, APM1, AT4G33100, AT4G33130, AT4G33140, BCA5, UGT73B3, UGT73B2, AT4G34139, AT4G34180, CAD5, ALDH3I1, XLG2, AT4G34975, bZIP19, AT4G35165, AT4G35170, RKD5,
AT4G35720, AT4G35850, AT4G35985, AT4G35987, AT4G36640, AT4G36660, AT4G36860, ACD2, CEN2, AT4G37020, AT4G37100, BRU6, KAI2, AT4G37480, AT4G37520, AT4G37700, AT4G09635, AT4G37710, sks9, AT4G38545, AT4G38550, GRP2, BZS1, AT4G39270, AT4G39580,
AT4G09885, AT4G09895, AT4G39630, AT4G40020, AT4G40080, AT5G00735, AT5G00740, AT5G00745, LAX1, AIRP2, LECRKA4.2, AT5G00785, CIPK15, AT5G02220, AT5G02420, AT5G02540, AT5G02960, AT5G02970, AT5G03010, AT5G03380, AT5G03390, DPB, RAB8C, NCS1, AT5G03610,
ATMDAR2, TFL1, VTE5, MTM2, CYP77A4, AT5G04980, AT5G05050, AT5G05430, AT5G05450, AT5G06560, AT5G06750, AT5G06830, TGA10, PGIP1, WRKY26, PMSR2, AT5G07800, DGK1, AT5G08230, AT5G08350, ATAF2, AT5G01605, AT5G09630, SCPL19, AT5G09800,
IDL3, CESA5, AT5G10150, SULTR2;1, AT5G10400, AT5G10410, RBK1, AT5G01795, CYP81K2, AT5G11000, AT5G11090, AT5G01865, GLR2.5, AT5G11410, AT5G11412, AT5G11700, AT5G11710, AT5G11970, AT5G11975, AT5G12043, AT5G12850, AT5G12930, AT5G01965, AT5G02045, JAZ10,
AT5G02055, AT5G13225, AT5G13230, AT5G13400, AT5G02145, AT5G02175, AT5G14290, CXE16, RGLG2, AT5G14480, NAC085, AT5G14495, AT5G14710, CA2, AT5G15050, AT5G02345, AT5G15340, EDL1, GRF5, AT5G16060, AT5G16070, AT5G16110, AT5G16170, AAE5, AT5G16375,
AT5G16870, AT5G16880, AT5G17000, GAD, AT5G17460, AT5G17760, AT5G02775, AT5G02785, AT5G02805, AT5G18310, AT5G18470, AT5G18980, LUL3, AT5G19090, AT5G19120, AT5G19240, AT5G19860, GONST4, RPT6A, AT5G20050, DIN10, HHP1, TIP1, AT5G20390, AT5G20400,
AT5G03205, AT5G21100, AT5G03325, TPR7, AT5G22315, AT5G22530, AT5G22540, AT5G22545, AT5G22680, AT5G22690, alpha-ADR, AT5G22890, MYB37, AT5G23340, AT5G23460, AT5G23520, CHIA, WRKY30, AT5G24130, YSL2, AT5G24610, AT5G25040, AT5G25170, AT5G03935, AT5G25280,
AT5G03955, AT5G25820, WRKY50, AT5G26180, AT5G04205, AT5G04215, AT5G26220, MSS1, AT5G26690, AT5G26770, GID1C, AT5G27760, AT5G04495, AT5G27765, AT5G28630, AT5G32450, SAP, LBD35, AT5G37250, AT5G37740, AT5G38220, AT5G38240, TSBtype2, AT5G38810, AT5G38900,
AT5G38905, AT5G39000, ABCB27, AT5G39390, PTEN1, AT5G39450, AT5G39580, NAC6, AT5G39785, AT5G39990, RLP54, AT5G40180, AT5G40300, AT5G40590, AT5G40595, AT5G40690, AT5G40810, AT5G40960, AT5G40970, AT5G40980, AT5G40981, AT5G41100, AT5G41140, BEL1, AT5G41550,
AT5G41650, AT5G41660, AT5G41800, RGTA2, MED10A, AT5G41920, AT5G06285, AT5G42140, AT5G42830, AT5G43064, AT5G43175, AT5G43190, ETFBETA, MIR166f, AT5G43755, MYA2, SUVR2, AT5G44063, AT5G44065, FLA13, AT5G44230, PHT4;6, AT5G44375, AT5G44400, AT5G44567,
AT5G44580, AT5G44990, RHA1, DUR3, AT5G45470, AT5G45472, AT5G45475, AT5G45480, AT5G45780, PTR3, FLS2, U6.29, WRKY8, AT5G06835, AT5G46520, AT5G46580, AT5G06885, AT5G46910, LCR6, ERF2, AT5G47700, AT5G47710, FRA1, CCR4, AT5G47860,
RBOHD, RABA4C, AT5G47970, TGG3, GLR1.3, AT5G48420, AT5G48605, AT5G48657, AT5G48660, HRB1, AT5G49690, AT5G49700, AT5G07465, AT5G49780, ERD1, AT5G51465, AT5G51590, AT5G51800, PGM, AT5G51830, EXO70A3, AT5G52720, AT5G52750, AT5G52840, MAKR5,
AT5G52882, AT5G53030, AT5G53110, SPDS3, AT5G07955, TRY, YSL3, AT5G08035, AT5G08045, PSKR2, U3B, AT5G54020, AT5G54170, PTAC15, ATM2, AT5G54400, AT5G54620, MIR2938, AT5G08265, AT5G54780, AT5G54850, AT5G54855, AT5G55050, AT5G55100, VTC5,
SUMO3, MAP65-1, AT5G56160, ARP8, AT5G56190, AT5G56452, AT5G56460, MT1B, AT5G56800, BGAL4, AT5G08685, AT5G56975, AT5G57010, ckl12, PSD2, AT5G57500, AT5G08725, CIPK21, AT5G08735, COL5, AT5G08765, AT5G08830, NET4A, AT5G58375, AT5G58610,
AT5G59540, AT5G59680, AT5G59790, AT5G59930, AT5G60270, AT5G60280, LecRK-I.9, AT5G60760, RPA70D, EXO70E2, AT5G61260, AT5G61340, AT5G61390, AT5G61400, APC1, IQD23, SLK2, BAG2, GT18, AT5G62260, AT5G09055, BAG7, AT5G62440, AT5G62460, AT5G62610,
TUB2, AT5G62760, AT5G62770, AT5G62865, HCA2, AT5G63190, SNRK2.5, PDF2.5, HDH, AT5G63900, SAL2, AT5G64120, AT5G64540, AT5G64590, AT5G64650, AT5G64710, AT5G09265, WRKY51, ABCF5, PROPEP3, AT5G65300, AT5G65305, AT5G09335, AT5G65470, AT5G65600,
AT5G09505, AT5G09515, PSK5, AT5G65925, AT5G09545, AT5G09555, AT5G65980, NAC105, AT5G66607, DAR7, AT5G66675, IDD1, MAPKKK5, ASL1, AT5G66900, AT5G66910, AT5G67340, FH6, WIH1, PDH-E1 ALPHA, CIPK9, AT1G01170, AT1G01180, AT1G04013, AT1G01225,
AT1G01320, AT1G01335, ETC1, UGT72B3, LEA14, AT1G01490, AT1G01840, AT1G02180, AT1G02190, NAC005, MAN1, AT1G04103, AT1G02405, AT1G02410, MEA, AT1G02650, AT1G02740, AT1G02750, NLA, AT1G04147, TPK1, RALF1, GSTF7, AT1G02990, AT1G03040,
AT1G03050, SPI, NET1D, MCCA, AT1G03220, NET3A, FLA9, ABCC5, TPR3, AT1G04200, RPS15, AT1G04280, AT1G04295, AT1G04360, ERF14, CRY2, AT1G04430, CKL13, AT1G04770, AT1G04780, AT1G04790, MAPKKK18, AT1G05136, RCI3, ZIP5,
AT1G05640, AT1G05675, UGT74E2, AT1G05710, AT1G05870, ARI5, AT1G05910, AT1G06020, EMB1444, AT1G04447, AT1G06170, MYB13, ARA-2, TPS7, AT1G06640, LSH6, STN1, AT1G07135, AT1G07270, AT1G07380, RLP1, AT1G07485, RTFL3, SCL14, OBP2
